# Rv3095 iModulon

Organism: Mycobacterium tuberculosis H37Rv
Source: iModulonDB, dataset modulome
Method: independent component analysis of an RNA expression compendium
Expression variance explained: 0.45%

Member genes:
- Rv3093c: oxidoreductase [Energy production and conversion]
- Rv3094c: hypothetical protein [Lipid transport and metabolism]
- Rv3095: HTH-type transcriptional regulator [Transcription]

Regulator: Rv3095
Function: iModulon labeled with predicted regulon with unknown function
Category: Unknown Function
Overlap with the known regulon: precision 60%, recall 100%
